Phenotype: Severe oligozoospermia
Species: Homo sapiens
Database: Human Phenotype Ontology gene annotations
Description: A type of oligozoospermia characterized by a total number of more than 2 but less than 10 million sperm in the ejaculate or a concentration of more than 1 but less than 5 million sperm per milliliter.
Identifier: HP:0034818
Parent terms: is a Oligozoospermia

Genes with this phenotype in their diseases (1):
- NUP210L (nucleoporin 210 like): spermatogenic failure 97 (OMIM:621057, 1/1)
